# Acroosteolysis-keloid-like lesions-premature aging syndrome

Organism: Homo sapiens
Source: Orphanet rare diseases and associated genes

A rare, genetic, progeroid syndrome disorder characterized by a prematurely aged appearance (including lipoatrophy, thin, translucent skin, sparse, thin hair, and skeletal muscle atrophy), delayed tooth eruption, keloid-like lesions on pressure regions, and skeletal abnormalities including marked acroosteolysis, brachydactyly with small hands and feet, kyphoscoliosis, osteopenia, and progressive joint contractures in the fingers and toes. Craniofacial features include a thin calvarium, delayed closure of the anterior fontanel, flat occiput, shallow orbits, malar hypoplasia and narrow nose.

Associated genes (1):
- PDGFRB (platelet derived growth factor receptor beta): disease-causing germline mutation(s) (gain of function), PMID:26279204

Identifier: ORPHA:363665
Parent terms: is a Progeroid syndrome; is a Premature aging; is a Genetic progeroid syndrome
